Organism: Homo sapiens
Source: Harmonizome dataset Allen Brain Atlas Adult Human Brain Tissue Gene Expression Profiles
Set type: tissue
Association: gene-tissue associations by differential expression of gene across tissues
Measurement: gene expression by microarray

High expression (1642):
UBE2L6, PCSK9, GYS1, GPT, TRIM11, TPCN2, ARVCF, PROSER1, MTHFR, FUT2, PXN, ZDHHC7, MICA, NBEAL2, SLC26A6, RAX2, CRHR1, CARMIL1, FBXW4P1, COQ8A, IGHMBP2, CCDC93, HSD17B13, METTL13, PGCKA1,
GGA1, LCAT, MPP4, SUSD6, PTPN18, FAM110B, ZSCAN26, NINL, SYCP3, POLH, LOC150776, SLC75A1, MICB, SRCIN1, LINC02078, GNB3, BCL2A1, RPIA, ZNF251, GSE1, ESYT3, MEG3, MACROH2A2, ARHGEF10L, LRCH1,
YEATS2, NAT9, NXF1, BEND3, ORM1, KCND2, C10orf62, SRRT, SMCP, MBTPS1, HPS4, BEND3P3, ZNF337, HSD17B11, CLSTN3, TRIM55, HTR5A, CYB5A, RALGDS, TSPAN9, IL11RA, ZNF134, LOC646127, LOC645937, CRAMP1,
MIEF1, KDM4C, AGAP11, NBPF11, DNMT3B, CDC25B, FKBP14, PSD3, MED17, TBC1D3F, SLC25A41, XAGE3, INPP5E, INPP5J, ZNF501, FGF20, LOC100506282, RASSF7, DGKD, RTL5, NANOG, LAMC2, SMAD1, RAPGEF6, HCG27,
HNRNPA1P12, NBPF15, ANGPTL7, RBM14, OR10K1, MBTD1, TERF1, URB2, PLA2G2C, GOLGA6C, FAM226A, EIF3A, BAG5, MAP2K6, TSPAN1, KRTCAP3, SLC45A1, LSM6, DNAH11, SDF4, LHFPL6, NHEJ1, ATXN2L, C3orf62, PLXNB2,
PDRG1, ULK3, MKNK2, CLCN2, MRGPRF, CTBP2P5, RAB33B, PRRC2C, STK38, ABCA7, PRSS30P, TMEM81, MFAP1, RBM39, CAPN15, AP1G2, LGALS3, RGL2, ALS2CL, FREM1, CATSPER2, PLAGL2, AMY1B, ACSBG2, WASF3,
KCTD6, PKN3, GCN1, SPMIP10, MYEF2, FAM193A, MKRN2, ECHDC2, TCAM1P, DROSHA, ABCC10, TMEM61, CCDC85C, NRM, IFFO2, NCOA6, CCAR1, GPAT4, BLM, FAAH2, RNF111, ZNF671, APOBR, GP6, ZNF556,
PPT2, PIP5KL1, PDZK1, ERVW-1, RBCK1, EPHB3, PAXIP1, LOC284837, KLRG1, SETD6, PCGF3, TGFB1I1, ARHGAP4, BRAT1, PRIM1, SNRK, MLXIPL, DVL2, MTCL2, CIC, POLR2H, GPBP1, FAM184A, ZNF589, QRICH1,
CTSF, LOC100129616, DFFB, AKAP9, RAF1, PAN3, CGRRF1, YTHDC1, MRNIP, NOL11, CST6, MAP3K9, PI4KB, FANCA, RINT1, GABRA6, TRA2B, CCDC88B, AGAP4, USP42, ALPL, PCBP4, OR13J1, PHC2, BMP4,
MORC2, TMCO6, CLK3, FOXN3, RAB43, P4HB, LPCAT3, SPINT1, H2BW2, UTP18, EGFL8, LSMEM1, DNASE1, TRMT2A, CBS, PPP2R5B, ZNF222, ZBED5, LINC00265, H2BW4P, CICP26, RALGAPB, MROH8, ALOX5, SART3,
ARID2, LOC100288893, PIGZ, IL11, FCRL6, INTS10, UPF3B, CEP131, FGF5, CUL4A, CCDC183, PIP5K1P1, TIMM21, POLA2, TENT5B, BAZ2A, LIMA1, COL13A1, TMEM163, TTC17, PRPF38B, MTERF2, COQ8B, VIPAS39, SMG1P1,
AFAP1L2, PAN2, NUP210, LOC253842, RRM2, ABHD6, KDF1, KDM2B, NIBAN3, MLH1, CHD4, SH3BP1, DHX29, ST7-OT3, TTC31, UBA2, MAD2L2, LOC100131289, ZCCHC4, RIC3, GNRHR2, SMC5, MICAL2, KAZN, KCNK3,
NPFF, MICU1, MUS81, SOX4, DDX56, MGA, INO80, NEUROG2, HPX, CCT2, FAM156A, VSIG8, TRAPPC11, MMS19, SNHG17, KCNK10, UCKL1, EDEM2, SIRT7, SCUBE2, AQP3, ZFC3H1, DDX46, HSF4, ANKRD18B,
ACKR1, IQCC, NAE1, COG4, MEX3A, RBM23, CARMIL3, MINDY2, DNMT1, EMC3-AS1, ATP8B2, TUT4, KIF1B, TBC1D20, DDX31, ZBED8L, SMC3, ABHD16A, HNRNPD, MYO1C, MYT1, VARS2, ZNF629, SLC9A3-OT1, ARMC8,
DHX9, TARDBP, ZNF304, ZBED8, IGF2BP2, TXNRD2, NUP160, INTS11, ODF4, CBR3, USP32P2, STMND1, ELP1, PLGLB1, TTLL1, TRAPPC8, RECQL4, LOC100131471, USP49, DDX27, KMT5C, NPIPB15, HARS2, AREL1, SETDB1,
NEMP1, PDE4DIP, TTF1, FAAP100, EIF2S3, XRCC1, LINC00900, KAT5, LOC157562, NUP188, RMND5A, USH1G, CTDSP2, MANBA, CXXC1, COLGALT1, SS18L1, SNORD14E, CA10, ZC3H4, UPF1, CAMSAP1, IL16, HNRNPA1P33, MGC27382,
BTN2A1, TRABD2B, HINFP, ZNF559, SUMO2, PAXIP1-DT, GKAP1, LRRC37A17P, TGM1, AKT2, FLNB, CCNL2, NBPF1, FRY, LINC01000, ANKK1, ENTR1, EDEM3, MTCL1, TP53TG3, CTCF, RBM8A, NCAPD3, ACCS, HPCAL1,
RRM1, FNBP4, INCENP, KAT7, KANSL1, POLG2, USP4, SUZ12, ANKS6, TIMP4, KHDC4, POLR2D, TAF2, NUP107, LETM2, ENO3, CALML4, ERRFI1, LUC7L2, PISD, TENT4B, USP47, F2, RGS11, ZIC1,
RFC4, STK11IP, AKAP8L, RABGGTB, SETD1A, SPATA9, TMEM120B, NIPAL3, ANP32A, CDHR3, CCDC61, SHMT2, SUPV3L1, RCOR1, CRTAM, SVEP1, IGLL3P, TRIM52, SPACA6, LCOR, SRSF8, DSCR4, EBLN2, GID8, MATCAP2,
MATCAP1, TRIM72, DRAM2, LMBR1L, C9orf153, GFOD3P, GOLGA8A, EED, PCDHGB3, MACF1, MED23, PRCD, MEPCE, PRPF38A, LTA4H, KMT2B, CNTN6, CNOT2, TIAM1, CLCNKA, BPTF, DEPDC5, NKTR, ABCD4, SYNE2,
AASDH, SALL4, LOC100130357, SMCHD1, C20orf203, SRSF3, ACP7, PNISR, HDAC6, BIVM, WIPI1, VPS26A, ABCC5, TOP2B, CCT3, RLF, ZHX3, HGFAC, PHKG1, NEBL, SLC25A42, FPGS, ZFYVE26, SNRNP200, PTX3,
BSDC1, ENPP3, RNF112, LOC442572, ARHGEF33, ULK2, FLYWCH1, PTEN, RBMXL1, PAG1, JMJD1C, EXOSC10, ERCC3, CNOT10, EMSY, AMBRA1, SIRT4, STH, BANK1, DDIT4, RBM4B, DAZAP1, SECISBP2, SEMA4C, HECTD1,
POU5F1, TDRD6, AMY2A, GMEB1, ZNF439, RNF43, TFAP2E, NFRKB, NGLY1, ZIC2, ATOSA, HERPUD2, TRMT1L, BCL9L, ZFYVE28, LINC00115, RASSF1, LINC00623, VPS54, CDH23, ILF3, DIDO1, OBI1, HNRNPA2B1, GEMIN4,
CD40, PILRA, LOC100133299, VEPH1, ZNF282, ALS2, DHX38, FUS, RPL18, ZC3H12A, CBLB, LOC100132705, HNRNPM, ZNF521, PAGR1, LAT, SLTM, BICRAL, IFNLR1, TPR, SPSB3, TRIM50, MAF, PCM1, CCNL1,
GALNT13, RMP64, SLC26A10P, PDIA2, LAMB2P1, SMARCD2, CCNE1, BAZ1B, NDRG4, CIRBP, FAM241B, FBXL20, H3Y1, LINC00667, IQSEC3P3, MXD4, RESF1, GIT2, CREBZF, PDK2, SRGAP3, LINC01560, TSEN54, HNRNPDL, H3C11,
COX10, MRAP2, BARHL1, SEC31B, ZNF28, FBXL6, NFX1, ZNF219, IQSEC3, MAMDC4, METTL17, SMYD4, HNRNPA1P35, XPO1, BEND7, CCDC110, ELP4, ROR1, EEF2K, CIART, ZNF677, NUP54, ZNF232, POLR2B, RAB26,
LINC00526, APMAP, SHCBP1, PTCHD1, TFAP2A, LRRC37BP1, UNC79, PGM1, BLMH, PIK3R3, JMJD7-PLA2G4B, HAUS3, FANCE, TNFRSF6B, KLHL23, RNFT1, CUZD1, NR2E3, TBC1D3, COQ10A, NUP42, HERC2P4, CENATAC, LOC100288367, SNHG28,
PHRF1, POLR1D, RRN3P1, C2orf42, SFPQ, DDX39B, LOC100133315, DNAJB12, ESCO1, ANK1, TAF1C, RPP14, NUP98, BAHCC1, BRPF1, PLGLB2, TFAMP1, GRK5, RDM1, SARM1, GSDMB, ELL3, SINHCAF, ZNF322, PTCH1,
SHMT1, ZNF782, CHTOP, MGC16142, AGAP9, TPT1-AS1, ARAP3, CC2D1A, YAE1, PUS3, FCSK, METAP2, ATG2A, CA4, ZNF266, ARID3B, BRICD5, IRS1, MAP3K12, CHRNE, STAC3, REPS1, ADAM9, AP4B1, ZKSCAN8P1,
KTI12, MLLT6, CCDC136, ZGLP1, FOXJ2, GRIA4, ACVR2B, GFPT2, ADAT2, OBSL1, HNRNPH1, MFAP3, RPL7, ATAD2B, LOC441728, PREB, KHDRBS1, VPS45, PTPN2, SMPDL3B, RPS6KB1, PCDHA8, B3GALNT2, EIF4ENIF1, ZNF76,
MEIS1, APOA5, PCID2, HMGN1, BRD1, TMEM109, RPL23AP32, GTF2H4, UTP6, DUSP12, PDLIM2, NVL, LOC100289230, RNF122, SHPRH, EPB41L5, MAML1, GPHN, EP300, C2orf68, BDH1, SLC35G2, PLD5, TRIM62, RPL3P2,
LIPI, ZNF562, PHACTR4, EXPH5, DNAJC12, LTBP3, ABT1, TELO2, CDK12, GRXCR2, ZBED4, PILRB, SFRP1, VPS53, CHRD, C5orf46, RBBP4, SF3B3, ZNF419, ZNF721, ZNF433, NRXN3, UHRF2, ILDR1, TBC1D23,
ERCC5, DDX47, GRM1, MTERF1, NELFCD, ZFP91, SOCS5, ZNF143, KRT18P65, MRFAP1L1, HAUS8, ZNF418, NACA2, HNRNPA3, NPIPB5, SALL2, NANOGP1, NPIPB4, SRRM1, EPM2AIP1, AFG2B, SCNM1, TARBP2, DCLRE1C, CARS2,
TDP2, HEATR3, CENPVL1, PRKAB2, RAB3IP, WDCP, LINC00473, ALDH1A1, FANCM, TCEA2, POLG, LOC114224, MTPAP, CRK, GALNT9, NDP, GARRE1, CFP, MSX2P1, ATP7B, LNX2, PGM5-AS1, PLXNA2, RHOT2, DEPDC1,
MIGA2, SON, MALT1, OGA, KLHL22, CNKSR1, PDS5A, IGSF9B, METTL25, DENND4C, TNF, RPL36AL, LAS1L, MPP7, BTNL2, MDC1, DNAJC17, SLC41A3, TMUB2, CHAF1B, ATF7, HDHD3, MCU, ACAD8, ADAMDEC1,
ANKHD1, PPM1B, CAPN10, B4GALT3, ZNF738, METTL3, NR1D2, ABHD18, GEMIN2, USP44, PRAC1, CRYGS, AQR, MSH6, SETD5, INO80D, SMPD4, CLK2, SLC22A31, TMEM62, CDC42EP4, CYB5R4, PCGF6, GGT7, ACTL6B,
REC8, INPP5B, CCDC18, SLC2A11, ELAVL3, CCT7, ZNF281, ZNF384, TEX30, MGARP, AQP7, CUL7, NSD1, EXOSC8, ZNF493, GABPB1-AS1, SPSB2, BTBD7, FBXO4, CROCCP2, PCBP3, PGC, USPL1, CATSPERQ, DNMBP,
RANBP1, MGAT4B, SMNDC1, NAB2, RCE1, TMEM266, FAM13A-AS1, CGN, CNOT6L, NFIA, DONSON, NUP205, HDAC3, NGDN, C14orf132, PLCG1, MCTP1, RBM10, LEAP2, TNRC6B, SLC8A2, ATP6V1G2, CCNP, ATAD3B, TSC22D3,
SNCAIP, BACH2, MAB21L1, H3-3B, MAGOHB, DEDD2, NKAPD1, MORC2-AS1, SS18L2, NEIL1, HKDC1, DND1P1, PCNA, NEU1, MTMR14, TARBP1, NSUN5, CALN1, PYGB, MAGI1, AFG3L1P, PELI2, KLHL17, FBXL5, ARID4B,
COG3, PTCD1, EIF2S2, GAREM1, REL, DDX50, SLC37A1, TBL2, MSGN1, RNF146, PRIMPOL, HDAC10, EPOR, USP19, SNHG29, RBFA, KRT18, KDM3B, MROH1, ZNRF3, RUNX1T1, UIMC1, ZNF528, CDIPT, GTF3C5,
POLR3F, TRAPPC2, E2F4, GCK, AMT, SPOP, AKAIN1, TPCN1, TRIM28, EIF3E, ZSCAN25, AP5B1, CASP8AP2, HNRNPA1, FBXO17, COL7A1, KBTBD4, IPO9, IFNE, SLC35E4, GTPBP2, SUN1, VPS72, DGCR5, NRG2,
LXN, LUC7L3, DOP1B, TOP6BL, KCNAB3, ITGB1BP2, NBPF10, TMEM259, KDM4B, DUS1L, STK10, ZNF250, ACO1, PLK5, ANAPC10, ELMO2, FBXO5, TAFAZZIN, SNW1, CRIP3, ZFAND2B, STX10, PPM1H, RC3H1, CCDC144A,
KMT5B, BDNF, STAG2, SNRPB, ZNF605, LEO1, LAMB1, PRPF39, ELOA, TRIM17, SLC9A1, NUP58, POLE, SLX4, TRANK1, LOC441722, DKFZP586I1420, SIRT1, CBLN1, NCOA3, PRPF31, ACD, ARF6, FAM53C, ZNF514,
ANAPC16, ZNF611, MAGEE2, THOC5, LOC441204, DUSP5, ZIC3, BTG1, AUP1, RBM5, NOVA1, INE1, C11orf58, ARAF, THOC3, EZH1, SPTBN4, DCP1A, XPNPEP1, SYT12, DMTF1, BANP, PIDD1, SMG1, SPEM2,
KCND3, CEP68, CA1, THAP6, LOC90834, SNHG7, DGAT1, RPL7A, MIIP, TBC1D22B, DND1P2, KCNJ3, EXOSC7, NEURL3, TSC2, ZNF784, SYNGR4, ZNF830, RBM15, DCP1B, INSR, CCNJL, JMJD7, GARNL3, NPIPB8,
TCF19, PHIP, TBCCD1, NSUN5P1, FBXL12, QRICH2, GLE1, TYK2, LCLAT1, EIF3LP3, CASP3, CHD7, SPTY2D1, RABL6, CAD, RPL15, CTDSPL, ERC1, SAMD14, PURG, FBXO31, CHDH, EEF1A1, ZNF335, VPS35L,
BMP1, ZNF526, ZNF551, ENO2, P3H4, MLX, ZNF761, COG7, EOMES, LOC728175, IGSF21, AVIL, MIR124-1HG, ZNF627, SCN2A, EPC1, COQ9, RHOXF1, DHDDS, TRAF2, FOXD4, BMS1P20, PCOLCE, LINC01530, PHTF1,
NTM, DRG1, NFKBIE, SCAF8, GRM4, LOC256374, RNF148, SPMIP4, SLC25A34, SLC37A3, ZNF296, LZTR1, PLEKHH3, FXR2, STAG1, CCNG2, CNPPD1, SLC25A43, GPATCH8, HELQ, LIN7C, PPIG, PCDHGB8P, MARCHF9, TRMT44,
XRRA1, SLC24A5, PCCA, PIGS, KIN, ZNF496, FANCC, SVBP, LDAF1, ANKRD36B, GPR137C, SLC29A2, SNRNP40, C18orf15, TPRKB, MAP3K21, NUAK2, MED1, SASS6, NAALADL1, MICAL3, KPTN, INIP, COMMD3, C2CD5,
UBAC1, ABLIM3, ANKRD23, TSNARE1, CPSF1, NR3C1, PRR14, PRSS55, XIRP1, WDR33, TBC1D9, PCDHGA5, LEF1-AS1, SLC25A27, GPLD1, SRSF10, TTC7B, MTERF4, MADD, LOC338667, PLCH2, NT5C1A, NAPRT, PLEKHO1, ARL17A,
ITGA3, MORF4, TMSB15A, FGFRL1, EPCIP-AS1, PSIP1, TRIM46, GGA2, CLUHP3, CWF19L2, TLE5, PAFAH1B3, ZNF12, RELN, QSOX2, FBXW10B, HDX, CD2AP, POLL, IP6K2, PARP16, NSFP1, ANO1, MRI1, RBM27,
EPC2, NRXN2, XKR7, EPS8L2, DHX16, WDR90, PRPF6, ZSCAN31, AAAS, PTK2B, KAT8, TLL1, BCAT2, CREB3L4, DGKE, RHBG, MBD4, DNASE1L2, PCK2, TUBGCP6, ZKSCAN5, POMGNT2, RETREG3, TEPSIN, ZNF160,
FANCG, SLC66A1, EDRF1, FSD2, ZNF596, ANKRD39, ING4, PLCL2, CNOT3, DPH7, EZH2, APRG1, ZNF709, CCT4, LOC100287825, GNB5, AXIN2, OR13A1, PDZD7, PDPR, URGCP, KRT18P55, B4GALT4, DCAF10, METTL21C,
PRKRA, OVCA2, TPRA1, SETD2, JRK, UNC5B, H2BC8, CASP12, LOC730268, ZNF566, BAG6, JADE1, CNTLN, PRPSAP2, NOL12, CA9, DRICH1, GPR171, TFCP2, GSTA4, STK17B, CHD1L, POM121L1P, PLK1, L1TD1,
UBTF, GTPBP1, HNRNPH3, ZNF248, SEC24A, H2BC18, MRPL39, ZNF792, RPS8, PPFIA1, C1orf220, ZNF630, PER2, NKX2-1, PARD6B, CPLX4, ALMS1, AXIN1, TRIB3, EDC4, SRCAP, H4C1, PTBP2, FABP7, USP37,
MBIP, PWP1, PCBP1, STX3, GON4L, MCM3AP, STXBP5L, ERP44, SMYD3, PPWD1, TTBK1, MALAT1, HAUS5, H2AZ1, RFXAP, KAT2A, MCM8, TRIM9, MTO1, BAGE, ASB7, TCF4, UGT2B15, NSUN5P2, MOGS,
NCOA5, LOC648771, LAMA5, CHGB, KLHL3, INO80C, CTC1, TRIM67, NBPF8, CERKL, FADS6, U2SURP, TCF7L1, CCDC107, ZNF552, PER3, COL8A2, ATAD5, SGF29, GABPB1-IT1, HLA-DPB2, ZNF781, PIWIL4, EIF2B4, SUPT7L,
C11orf52, ZBTB14, ZFY, SLC25A38, ANP32E, LOC644006, IER3IP1, TMSB15B, SDHAF1, MBD5, TRIM4, SSH3, POMT1, WAPL, FMR1, FAM24B, CCDC116, ABCA10, TRNAU1AP, TET1, ST20, DCP2, LOC100286946, DNAJB5, U2AF1,
ANKRD28, RAD54L2, USP39, GCNT2, PGM2, GNE, LINS1, SPEN, KIF25, ANKZF1, MORC3, SYCP1, PPM1D, RPL17, TMEM145, WTAP, MPP3, MED22, LOC441124, EIF3L, AARS2, ZNF585A, JPT1, MAB21L4, NXPH3,
GANAB, SENP7, ADAMTS18, CCDC22, KRTAP10-1, FLII, CHKB, HACD1, MED24, KRT10, ZC3H11A, TMEM25, ZNF461, ANKRD12, LRFN4, LOC646670, HIRIP3, NRF1, UBR4, ABCC8, GNRH1, SCNN1D, FLCN, DPY19L1P1, SLC4A5,
LYSMD1, TIMELESS, SLC35F3, PRECSIT, RPS6KA4, PUM2, FAM13A, ST8SIA5, MCMBP, MDGA1, C16orf86, ZNF563, LINC00615, ACSF2, TRMT61B, KCNJ12, EML5, SETX, BDKRB1, BAK1, RSAD1, SEPHS1, TENT4A, PWWP2A, MMP9,
TRIM68, PPP6R3, LOC100130700, GRIK2, H2BC5, BMS1P1, C17orf58, DCLRE1B, KIAA1586, ING3, MICU2, GBA2, HNRNPU, PRPS1L1, CDH18, B4GALT1, CNOT6, TDG, SECTM1, SNAPC4, EMD, ICE2, LOC100133920, RBMX2, EXOSC2,
H3C13, NSMAF, CCHCR1, CDH15, ZNF74, MED13L, PCDHA9, SNRNP48, ABCA5, TMEM39A, VN1R1, PRPF3, C8orf58, NRBP1, ABCG4, H3-5, LOC729732, ZNF793, ZNF678, ZKSCAN7, DMC1, ZSWIM1, ZNF546, NUP153, ZNF273,
NRIP1, NAA16, CEP78, RNF170, LINC00312, LGR6, TLE2, RPL4, RNF8, NUDCD1, ZNF292, DSCR10, S100A7, SAC3D1, APBA3, CCT8, CCDC142, ARFGAP3, PFAS, KIAA0087, ZFP30, ANKRD10, CATSPERG, PLA2R1, RPL14,
GPHRB, UBE2I, NAA60, HMCES, PRSS38, TXNDC11, GLB1L3, ICMT, SLC9A8, H4C5, DHX32, RAI2, SND1-IT1, ZNF451, PC, CECR2, DNM3, TSHZ1, RIPK3, DEK, PRUNE1, KDM6B, CTDSPL2, DACT1, EEF1DP3,
WSCD2, SIN3A, SNORA70, ELK1, CA3, NPM1, PSMD6, SESN1, DEPP1, PDLIM3, LOC643201, GPR107, SLIRP-OT1, DENND4A, H4C3, CHIC2, PRKCZ

Gene set: VI, left, paravermis
